GO term: regulation of macroautophagy
Species: Bos taurus
Database: Gene Ontology annotations
Description: Any process that modulates the frequency, rate or extent of macroautophagy.
Identifier: GO:0016241
Synonyms: regulation of starvation-induced autophagy
Parent terms: is a regulation of autophagy
Regulates: regulates macroautophagy
Child terms with annotated genes: positive regulation of macroautophagy (49); negative regulation of macroautophagy (17); regulation of reticulophagy (3); regulation of autophagosome maturation (11); regulation of mitophagy (16); regulation of xenophagy (3); regulation of lipophagy (2); regulation of aggrephagy (6)
Aspect: biological process
Evidence codes: IBA biological aspect of ancestor; IEA electronic annotation

Genes annotated directly (2):
- UBQLN1 (ubiquilin 1): involved in, IBA
- UBQLN2 (ubiquilin 2): involved in, IBA; IEA

Genes annotated directly: involved in, IEA (7):
ATG14, ATP6V0A1, GBA1, HDAC6, MTMR8, TSC2, ULK1

Further genes annotated to more specific terms (68):
- CSNK2A1 (casein kinase 2 alpha 1)
- UBQLN4 (ubiquilin 4)
- PIP4K2C (phosphatidylinositol-5-phosphate 4-kinase type 2 gamma)
- UBE2A (ubiquitin conjugating enzyme E2 A)
- CDK5RAP3 (CDK5 regulatory subunit associated protein 3)
- MTM1 (myotubularin 1)
- KAT5 (lysine acetyltransferase 5)
- WDR24 (WD repeat domain 24)
- TECPR1 (tectonin beta-propeller repeat containing 1)
- FEZ1 (fasciculation and elongation protein zeta 1)
- LARP1 (La ribonucleoprotein 1, translational regulator)
- PIP4K2B (phosphatidylinositol-5-phosphate 4-kinase type 2 beta)
- SNX4 (sorting nexin 4)
- SESN2 (sestrin 2)
- CALCOCO2 (calcium binding and coiled-coil domain 2)
- NOD2 (nucleotide binding oligomerization domain containing 2)
- UFL1 (UFM1 specific ligase 1)
- WAC (WW domain containing adaptor with coiled-coil)
- SLC25A5 (solute carrier family 25 member 5)
- DELE1 (DAP3 binding cell death enhancer 1)
- SESN3 (sestrin 3)
- BAG3 (BAG cochaperone 3)
- TBC1D25 (TBC1 domain family member 25)
- PAFAH1B2 (platelet activating factor acetylhydrolase 1b catalytic subunit 2)
- SIRT1 (sirtuin 1)
- WDR45 (WD repeat domain 45)
- ATG2A (autophagy related 2A)
- SREBF1 (sterol regulatory element binding transcription factor 1)
- PIP4K2A (phosphatidylinositol-5-phosphate 4-kinase type 2 alpha)
- TRIM32 (tripartite motif containing 32)
- RNF31 (ring finger protein 31)
- HTT (huntingtin)
- LZTS1 (leucine zipper tumor suppressor 1)
- TMEM39A (transmembrane protein 39A)
- CHEK2 (checkpoint kinase 2)
- LRSAM1 (leucine rich repeat and sterile alpha motif containing 1)
- CDC37 (cell division cycle 37, HSP90 cochaperone)
- MUL1 (mitochondrial E3 ubiquitin protein ligase 1)
- FBXW7 (F-box and WD repeat domain containing 7)
- ADRB2 (adrenoceptor beta 2)
- DNM1L (dynamin 1 like)
- SMCR8 (SMCR8-C9orf72 complex subunit)
- EGFR (epidermal growth factor receptor)
- RAB3GAP1 (RAB3 GTPase activating protein catalytic subunit 1)
- DDRGK1 (DDRGK domain containing 1)
- TRIM13 (tripartite motif containing 13)
- CLN3 (CLN3 lysosomal/endosomal transmembrane protein, battenin)
- HSPB8 (heat shock protein family B (small) member 8)
- FYCO1 (FYVE and coiled-coil domain autophagy adaptor 1)
- TBK1 (TANK binding kinase 1)
- NRBP2 (nuclear receptor binding protein 2)
- RAB3GAP2 (RAB3 GTPase activating non-catalytic protein subunit 2)
- PPTC7 (protein phosphatase targeting COQ7)
- PHF23 (PHD finger protein 23)
- FEZ2 (fasciculation and elongation protein zeta 2)
- USP36 (ubiquitin specific peptidase 36)
- STING1 (stimulator of interferon response cGAMP interactor 1)
- LRRK2 (leucine rich repeat kinase 2)
- RUFY4 (RUN and FYVE domain containing 4)
- CLEC16A (C-type lectin domain containing 16A)
- SNX7 (sorting nexin 7)
- SLC25A4 (solute carrier family 25 member 4)
- HK2 (hexokinase 2)
- AMBRA1 (autophagy and beclin 1 regulator 1)
- FBXL4 (F-box and leucine rich repeat protein 4)
- IL4 (interleukin 4)
- QSOX1 (quiescin sulfhydryl oxidase 1)
- ELAPOR1 (endosome-lysosome associated apoptosis and autophagy regulator 1)
